Organism: Mus musculus
Source: MSigDB 2026.2.Mm, Mammalian Phenotype Ontology

Members (10):
Plxna4, Epha4, Efnb2, Ebf1, Fscn1, Mapk8ip3, Map3k12, Ephb2, Nrp2, Arhgap35

Gene list: MP_ABNORMAL_ANTERIOR_COMMISSURE_PARS_POSTERIOR_MORPHOLOGY
any structural anomaly of the large posterior part of the anterior commissure which connects the right and left temporal lobes
Exact source: MP:0010860
